Pathway: DNA replication
Species: Rattus norvegicus
Database: PANTHER Pathway, Enrichment Map gene sets
Identifier: P00017
Note: members projected from human orthologs

Genes (13):
- Dna2 (DNA replication helicase/nuclease 2)
- H3f3a (H3.3 histone A)
- Pcna (proliferating cell nuclear antigen)
- Pold1 (DNA polymerase delta 1, catalytic subunit)
- Pold2 (DNA polymerase delta 2, accessory subunit)
- Rfc1 (replication factor C subunit 1)
- Rfc2 (replication factor C subunit 2)
- Rfc3 (replication factor C subunit 3)
- Rfc4 (replication factor C subunit 4)
- Rfc5 (replication factor C subunit 5)
- Rpa2 (replication protein A2)
- Top1 (DNA topoisomerase I)
- Top2a (DNA topoisomerase II alpha)
